# Blood Pressure

Organism: Homo sapiens
Source: DisGeNET, all sources
Class: Organism Function

Score 0.1 to 0.3 (109):
AGT, AMPD3, RERE, ATP2B1, CACNB2, CAPZA1, CDH13, CLCN6, CSK, CYP17A1, DAPK1, ENPEP, MECOM, FES, FHIT, GCKR, GTF2I, GUCY1A1, HFE, HTR4, KCNMA1, LPL, LSP1, MAP4, MSRA,
MTHFR, MYO9B, NMT1, NOS3, CCN3, NPR3, PMS1, PKN2, RRM2, ATXN2, TGFBR2, TNXB, USH2A, WNT3, YWHAZ, ALDH1A2, ZPR1, CACNA1H, PRC1, GOSR2, SH2B3, FAM13A, CFDP1, IPO7, SUB1,
HSF2BP, ZNF652, NT5C2, MYO16, OR4C1P, TNRC6A, STK39, PLCE1, COX16, TBC1D7, RSRC1, HDAC7, KLF13, CNNM2, CASZ1, ULK4, BANK1, ZNF532, SYNJ2BP, SOX6, TENT5A, MMP26, C1GALT1, ADGRG6, PLEKHG1,
EEFSEC, SLC39A8, NXN, OR5BE1P, OR4C15, COL21A1, ZDHHC18, BUD13, PLCD3, KLHL32, APOA5, SLC24A4, CDYL2, TMEM219, ZNF831, ARHGAP42, PLEKHA7, SLC35F3, FGD5, OR7E5P, CABCOCO1, PHACTR1, EHBP1L1, POC1B, HECTD4,
OR5W2, LINC01344, ZBTB44-DT, CASC8, PRC1-AS1, BORCS7-ASMT, SYNJ2BP-COX16, LINC02227, MECOM-AS1

UMLS: C0005823
